Organism: Homo sapiens
Source: miEAA, miRPathDB Reactome mature

microRNAs (3):
- hsa-miR-124-3p
- hsa-miR-15a-5p
- hsa-miR-22-3p

microRNA set: Activated NTRK2 signals through PI3K
